GO term: fluoride export across plasma membrane
Species: Pseudomonas aeruginosa PAO1
Database: Gene Ontology annotations
Description: The directed movement of fluoride ions from inside of a cell, across the plasma membrane and into the extracellular region.
Identifier: GO:0140116
Parent terms: is a export across plasma membrane; is a fluoride transmembrane transport
Aspect: biological process
Evidence codes: IBA biological aspect of ancestor

Genes annotated directly (1):
- PA4383 (camphor resistance protein CrcB): involved in, IBA
